Organism: Candida tropicalis MYA-3404
Source: Gene Ontology annotations
Aspect: biological process
Evidence codes: IEA electronic annotation

Genes annotated directly (1):
- SSY1 (Ssy1p): acts upstream of or within, IEA

GO term: adaptation to pheromone regulating conjugation with mutual genetic exchange
In organisms that undergo conjugation without cellular fusion, the process resulting in desensitization following exposure to pheromone stimulus that act to down-regulate further stimulation or block initial conjugation responses.
Identifier: GO:0000760
Synonyms: desensitization to pheromone during conjugation without cellular fusion
Parent terms: is a response to pheromone regulating conjugation with mutual genetic exchange; is a negative adaptation of signaling pathway; is a regulation of reproductive process
